RNA polymerase core enzyme binding
Homo sapiens, miEAA, miRPathDB GO Molecular function mature

microRNAs (16):
- hsa-miR-3680-3p
- hsa-miR-126-5p
- hsa-let-7a-5p
- hsa-miR-583
- hsa-miR-4495
- hsa-miR-219a-2-3p
- hsa-miR-33a-5p
- hsa-miR-548t-5p
- hsa-miR-615-3p
- hsa-miR-6165
- hsa-miR-628-5p
- hsa-miR-149-5p
- hsa-miR-4795-3p
- hsa-miR-548az-5p
- hsa-miR-19b-3p
- hsa-miR-6730-3p
